Organism: Homo sapiens
Source: Enrichr library Rummagene signatures
Set type: gene sets mined from supplementary tables of open-access papers
Resource: https://rummagene.com/

Labelled down (87):
- TOP2B (DNA topoisomerase II beta)
- DDX3Y (DEAD-box helicase 3 Y-linked)
- REEP5 (receptor accessory protein 5)
- MYCBP2 (MYC binding protein 2)
- ARFGEF1 (ARF guanine nucleotide exchange factor 1)
- UFL1 (UFM1 specific ligase 1)
- SHOC2 (SHOC2 leucine rich repeat scaffold protein)
- EIF4G2 (eukaryotic translation initiation factor 4 gamma 2)
- SERP1 (stress associated endoplasmic reticulum protein 1)
- SRP72 (signal recognition particle 72)
- YY1 (YY1 transcription factor)
- C3 (complement C3)
- SETSIP (SET like protein)
- TMPO (thymopoietin)
- ACTN4 (actinin alpha 4)
- EIF3A (eukaryotic translation initiation factor 3 subunit A)
- PPIP5K2 (diphosphoinositol pentakisphosphate kinase 2)
- ACAP2 (ArfGAP with coiled-coil, ankyrin repeat and PH domains 2)
- TBL1Y (transducin beta like 1 Y-linked)
- MLEC (malectin)
- DMXL1 (Dmx like 1)
- CLTC (clathrin heavy chain)
- LPIN2 (lipin 2)
- SFPQ (splicing factor proline and glutamine rich)
- EIF1AY (eukaryotic translation initiation factor 1A Y-linked)
- CAB39 (calcium binding protein 39)
- HLA-DQA1 (major histocompatibility complex, class II, DQ alpha 1)
- IRF8 (interferon regulatory factor 8)
- BTBD1 (BTB domain containing 1)
- LARP4 (La ribonucleoprotein 4)
- HMOX1 (heme oxygenase 1)
- ADAR (adenosine deaminase RNA specific)
- EIF4G3 (eukaryotic translation initiation factor 4 gamma 3)
- HLA-DQA2 (major histocompatibility complex, class II, DQ alpha 2)
- PRKDC (protein kinase, DNA-activated, catalytic subunit)
- CMPK1 (cytidine/uridine monophosphate kinase 1)
- ASCC3 (activating signal cointegrator 1 complex subunit 3)
- RIOK3 (RIO kinase 3)
- YME1L1 (YME1 like 1 ATPase)
- INSIG1 (insulin induced gene 1)
- TBL1X (transducin beta like 1 X-linked)
- AP2B1 (adaptor related protein complex 2 subunit beta 1)
- CLINT1 (clathrin interactor 1)
- PRKCB (protein kinase C beta)
- DIAPH2 (diaphanous related formin 2)
- NAP1L1 (nucleosome assembly protein 1 like 1)
- DICER1 (dicer 1, ribonuclease III)
- SPAG9 (sperm associated antigen 9)
- TBC1D5 (TBC1 domain family member 5)
- GOLGA3 (golgin A3)
- SORL1 (sortilin related receptor 1)
- MBNL1 (muscleblind like splicing regulator 1)
- CHPT1 (choline phosphotransferase 1)
- DCP2 (decapping mRNA 2)
- NSF (N-ethylmaleimide sensitive factor, vesicle fusing ATPase)
- ATMIN (ATM interactor)
- ROCK1 (Rho associated coiled-coil containing protein kinase 1)
- EIF2AK2 (eukaryotic translation initiation factor 2 alpha kinase 2)
- SUZ12 (SUZ12 polycomb repressive complex 2 subunit)
- SET (SET nuclear proto-oncogene)
- BRD4 (bromodomain containing 4)
- RASSF2 (Ras association domain family member 2)
- RGS2 (regulator of G protein signaling 2)
- RCOR1 (REST corepressor 1)
- SLK (STE20 like kinase)
- YTHDC2 (YTH N6-methyladenosine RNA binding protein C2)
- XPO1 (exportin 1)
- PSIP1 (PC4 and SRSF1 interacting protein 1)
- BST2 (bone marrow stromal cell antigen 2)
- PPP1R12A (protein phosphatase 1 regulatory subunit 12A)
- LMO2 (LIM domain only 2)
- TMF1 (TATA element modulatory factor 1)
- PRKAR2B (protein kinase cAMP-dependent type II regulatory subunit beta)
- MAFB (MAF bZIP transcription factor B)
- TOMM20 (translocase of outer mitochondrial membrane 20)
- EIF1AX (eukaryotic translation initiation factor 1A X-linked)
- ACBD3 (acyl-CoA binding domain containing 3)
- GNPTAB (N-acetylglucosamine-1-phosphate transferase subunits alpha and beta)
- SETD2 (SET domain containing 2, histone lysine methyltransferase)
- LPGAT1 (lysophosphatidylglycerol acyltransferase 1)
- PUM1 (pumilio RNA binding family member 1)
- RAB11FIP1 (RAB11 family interacting protein 1)
- PKN2 (protein kinase N2)
- MACF1 (microtubule actin crosslinking factor 1)
- RANBP2 (RAN binding protein 2)
- PIK3R1 (phosphoinositide-3-kinase regulatory subunit 1)
- NRIP1 (nuclear receptor interacting protein 1)

Gene list: PMC8438179-DataSheet2.xlsx-WFA Down NeuroCoV Vs IIH monoMe-Unnamed 1
Study: PMC8438179
